RUNDC3A (Homo sapiens): relations recorded in curated interaction databases

RUNDC3A interacts with AAK1 (IntAct/BioGRID) [PMID 28514442, 33961781, 36736316]; AP1B1 (IntAct/BioGRID) [PMID 28514442, 33961781]; AP1M1 (IntAct/BioGRID/HPRD) [PMID 16189514, 21516116, 25416956, 32296183]; AP2A1 (IntAct/BioGRID) [PMID 28514442, 33961781]; AP2A2 (IntAct/BioGRID) [PMID 28514442, 33961781]; AP2B1 (IntAct/BioGRID) [PMID 28514442, 33961781]; AP2M1 (IntAct/BioGRID/HPRD) [PMID 16189514, 28514442, 33961781]; AP2S1 (IntAct/BioGRID) [PMID 28514442, 33961781]; ARMC7 (IntAct/BioGRID) [PMID 25416956, 32296183]; BIRC6 (BioGRID) [PMID 33961781]; BMP2K (IntAct/BioGRID) [PMID 28514442, 33961781, 35452674, 36736316]; BTRC (BioGRID) [PMID 25332235]; CBY2 (BioGRID) [PMID 33961781]; CCDC186 (IntAct/BioGRID) [PMID 28514442, 33961781]; CCNL2 (IntAct/BioGRID) [PMID 25416956, 32296183]; CLIP1 (IntAct/BioGRID) [PMID 28514442, 33961781]; DDX6 (IntAct/BioGRID) [PMID 25416956]; EIF3E (IntAct/BioGRID/HPRD) [PMID 16189514, 25416956, 32296183]; ENKD1 (IntAct/BioGRID) [PMID 32296183]; EPDR1 (IntAct/BioGRID) [PMID 28514442, 33961781]; EPS15 (IntAct/BioGRID) [PMID 28514442, 33961781]; EPS15L1 (IntAct/BioGRID) [PMID 28514442, 33961781]; FAM161A (IntAct/BioGRID) [PMID 25416956]; FBXW11 (BioGRID) [PMID 25332235]; GEM (IntAct/BioGRID) [PMID 25416956].
RUNDC3A interacts with GFI1B (IntAct/BioGRID/HPRD) [PMID 16713569]; GMNN (IntAct/BioGRID) [PMID 28514442, 33961781]; HTR6 (IntAct/BioGRID) [PMID 28298427]; ITSN1 (IntAct/BioGRID) [PMID 28514442, 33961781]; LNX1 (IntAct/BioGRID) [PMID 32296183]; MAGEB4 (IntAct/BioGRID) [PMID 25416956, 32296183]; MAGOHB (IntAct/BioGRID) [PMID 25416956]; MARK3 (HPRD) [PMID 16169070]; MBD3L2 (IntAct/BioGRID) [PMID 32296183]; MRPL15 (IntAct/BioGRID) [PMID 25416956]; MYO15B (IntAct/BioGRID) [PMID 25416956]; NECAP2 (IntAct/BioGRID) [PMID 28514442, 33961781]; PIP5K1A (BioGRID) [PMID 33961781]; POLR1E (IntAct/BioGRID) [PMID 28514442]; PRPF31 (IntAct/BioGRID) [PMID 32296183]; RALBP1 (IntAct/BioGRID) [PMID 28514442, 33961781]; RAMP2 (HPRD) [PMID 16189514]; RAP1A (BioGRID) [PMID 9523700]; RAP2A (IntAct/BioGRID/HPRD) [PMID 9523700, 32296183]; RAP2B (IntAct/BioGRID/HPRD) [PMID 16189514, 25416956, 32296183]; REPS1 (IntAct/BioGRID) [PMID 28514442, 33961781]; RUNDC3B (IntAct/BioGRID) [PMID 28514442, 33961781]; SDCBP (IntAct/BioGRID) [PMID 25416956, 32296183]; SHANK3 (IntAct/BioGRID) [PMID 21653829]; SYT17 (IntAct/BioGRID) [PMID 25416956].
RUNDC3A interacts with TBRG1 (BioGRID) [PMID 25416956]; TEAD4 (IntAct/BioGRID) [PMID 26871637]; TFPT (IntAct/BioGRID) [PMID 16189514, 25416956]; TSC1 (IntAct/BioGRID) [PMID 21653829]; TSGA10IP (IntAct/BioGRID) [PMID 32296183]; TSHR (IntAct/BioGRID) [PMID 28298427]; UBTFL1 (IntAct/BioGRID) [PMID 32296183]; USP2 (IntAct/BioGRID) [PMID 32296183]; VIM (IntAct/BioGRID) [PMID 30021884]; ZNF250 (IntAct/BioGRID) [PMID 32296183]; ZNF417 (IntAct/BioGRID) [PMID 25416956, 32296183]; ZNF587 (IntAct/BioGRID) [PMID 25416956, 32296183]; ZNF821 (IntAct/BioGRID) [PMID 32296183]; ZNF835 (IntAct/BioGRID) [PMID 32296183].